Organism: Candida albicans SC5314
Source: Gene Ontology annotations
Aspect: molecular function
Evidence codes: IBA biological aspect of ancestor

Genes annotated directly (1):
- CAALFM_C207360WA (RNA methyltransferase): enables, IBA

GO term: RNA cap trimethylguanosine synthase activity
Catalysis of two successive methyl transfer reactions from AdoMet to the N-2 atom of guanosine, thereby converting 7-methylguanosine in an RNA cap to 2,2,7 trimethylguanosine.
Identifier: GO:0071164
Synonyms: cap hypermethylase activity; RNA trimethylguanosine synthase activity
Parent terms: is a RNA methyltransferase activity; is a S-adenosylmethionine-dependent methyltransferase activity
